GOBP_SENSORY_SYSTEM_DEVELOPMENT
Homo sapiens, MSigDB 2026.2.Hs, GO biological process

sensory system development

Exact source: GO:0048880

Members (266):
ABCB5, ABI2, ACTL6A, ACVR2B, ACVRL1, ADAMTS18, AGTPBP1, ALDH1A3, ANGPTL7, ATF4, ATF6, ATOH7, ATP2B4, ATP8A2, BBS4, BFSP1, BLOC1S3, BMP6, BMP7, BMPR1B, BMPR2, BSG, C12orf57, C1QA, C3,
CACNA1C, CALB1, CASP2, CEP290, CHD7, CHRDL1, CLDN19, CLDN3, CNGA3, COL4A1, COL5A1, COL5A2, CPAMD8, CRB1, CRB2, CRYAA, CRYBA1, CRYBA2, CRYBA4, CRYBB1, CRYBB2, CRYBB3, CRYBG3, CRYGA, CRYGB,
CRYGC, CRYGD, CRYGN, CRYGS, CYP1A1, CYP1B1, DAG1, DCX, DLL1, DLL4, DLX1, DLX2, DMD, DRD2, DSCAM, DTNB, DTNBP1, DZANK1, EFEMP1, EFNA5, EPHA2, FBN1, FBN2, FGF2, FGF9,
FLT1, FOS, FOXC1, FOXE3, FOXF2, FOXL2, FOXN4, FREM2, FZD4, FZD5, GDF3, GPM6A, HDAC1, HDAC2, HES5, HIPK1, HIPK2, HPCA, HSF4, IFT122, INHBA, ISL1, ITGAM, KDM2B, KDM5B,
KRT12, LCTL, LENEP, LHX1, LRP5, MAB21L1, MAB21L2, MAF, MED1, MEGF11, MEIS1, MEIS2, MEIS3, MEIS3P1, MFAP2, MFAP5, MFSD2A, MTNR1B, MYH15, MYO7A, MYOM1, MYOM2, NES, NEUROD1, NEUROD4,
NF1, NF2, NHS, NIPBL, NKD1, NPHP1, NRL, NRP1, OLFM3, OPN4, OPN5, OSR2, P2RY12, PAX2, PAX4, PAX6, PBX1, PBX2, PBX3, PBX4, PDE6A, PDE6B, PDGFRA, PDGFRB, PER2,
PHACTR4, PHOX2B, PITX2, PITX3, PLAAT1, PLAAT3, PMEL, POU4F1, POU4F2, PPP2R3A, PRICKLE1, PROM1, PROX1, PROX2, PRSS56, PSEN1, PTF1A, PTPRM, PXDN, RAB18, RAB37, RAB3GAP1, RARG, RBP4, RD3,
RDH13, RORB, RP1, RP1L1, RPE65, RPGR, RS1, SALL2, SAMD11, SAMD7, SAXO6, SCAPER, SCO2, SDK1, SDK2, SEMA3A, SERPINF1, SGCA, SGCB, SGCD, SGCG, SH3PXD2B, SHROOM2, SIPA1L3, SIX3,
SIX6, SKI, SLC17A6, SLC17A7, SLC17A8, SLC1A1, SLC39A5, SLC44A4, SLC6A3, SMARCA4, SMARCD3, SMG9, SMOC1, SNTA1, SNTB1, SOX11, SOX12, SOX2, SOX4, SOX8, SOX9, SPRED1, SPRED2, SPRED3, SPRY1,
SPRY2, SSPN, STAT3, STAU2, STRA6, TBC1D32, TBX2, TDRD7, TENM3, TFAP2A, TFAP2B, TGFB2, TH, THY1, TMEM132E, TMOD1, TOPORS, TSKU, TSPAN12, TTLL5, TULP1, TWIST1, TYRP1, UNC45B, USP45,
VEGFA, WNT16, WNT2, WNT2B, WNT5A, WNT5B, WNT6, WNT7A, WNT7B, WNT9A, WNT9B, WT1, XRN2, ZDHHC16, ZHX2, ZNF513
